# COPII-coated ER to Golgi transport vesicle

Organism: Sus scrofa
Source: Gene Ontology annotations
Aspect: cellular component
Evidence codes: IBA biological aspect of ancestor; IEA electronic annotation

A vesicle with a coat formed of the COPII coat complex proteins. The COPII coat complex is formed by the Sec23p/Sec24p and the Sec13p/Sec31p heterodimers. COPII-associated vesicles transport proteins from the rough endoplasmic reticulum to the Golgi apparatus (anterograde transport).

Genes annotated directly (3):
- LMAN1 (lectin, mannose binding 1): is active in, IBA | located in, IEA
- KLHL12 (kelch like family member 12): is active in, IBA | located in, IEA
- SURF4 (surfeit 4): is active in, IEA

Genes annotated directly: is active in, IBA (21):
TMED1 YIF1A TMED9 ERGIC3 TMED4 TMED2 LMAN2 TMED5 LMAN1L TMED3 TMED11 TEX261 DDHD2 CNIH4 TMED10 TMED7 SEC23IP TMED6 ERGIC1 LOC100524609 LMAN2L

Genes annotated directly: located in, IEA (5):
ECPAS PCSK9 SEC31A VANGL2 YIPF6

Further genes annotated to more specific terms (26):
PEF1, VTI1B, SEC24A, SEC16A, SEC13, SAR1A, STX17, GOSR2, SREBF2, SAR1B, SREBF1, VTI1A, SEC24B, CIDEB, A0A8W4F9H1, SEC16B, SEC24D, SEC24C, SEC23A, SLC30A5, PDCD6, SEC23B, USO1, VMA21, SEC31B,
SCAP

Identifier: GO:0030134
Synonyms: COPII-associated ER to Golgi transport vesicle; COPII-associated vesicle; COPII-coated vesicle
Parent terms: is a coated vesicle
Child terms with annotated genes: ER to Golgi transport vesicle membrane (30)
